positive regulation of protein targeting to membrane
Xenopus tropicalis, Gene Ontology annotations

Any process that increases the frequency, rate or extent of the process of directing proteins towards a membrane, usually using signals contained within the protein.

Identifier: GO:0090314
Parent terms: is a positive regulation of cellular process; is a regulation of protein targeting to membrane; is a positive regulation of establishment of protein localization
Regulates: positively regulates protein targeting to membrane
Aspect: biological process
Evidence codes: IBA biological aspect of ancestor; IEA electronic annotation; ISS sequence or structural similarity

Genes annotated directly (5):
- c2cd5 (C2 calcium-dependent domain containing 5): acts upstream of or within, ISS | involved in, IBA
- LOC100485132: involved in, IBA
- LOC100489234 (TRPM8 channel-associated factor homolog): involved in, IBA
- LOC100498358 (TRPM8 channel-associated factor homolog): involved in, IBA
- mff (mitochondrial fission factor): acts upstream of or within, IEA
